R5stR
Caenorhabditis elegans, Alliance of Genome Resources curated wild-type expression

Post-embryonic cell of pedigree V6R.ppppaapp, male sensory rays, structural cell.

Identifier: WBbt:0004019
Synonyms: V6R.ppppaapp
Parent terms: is a post-embryonic cell; is a ray structural cell; part of ray 5 right

Genes expressed here (6):
- ram-5 (ZP domain-containing protein): (Nematoda Life Stage, in situ reporter) PMID:10899109
- ceh-13 (Homeobox protein ceh-13): (Nematoda Life Stage, in situ reporter) PMID:12812794
- unc-130 (Forkhead box protein unc-130): (Nematoda Life Stage, in situ reporter) PMID:11018016
- sin-3 (Paired amphipathic helix protein sin-3): (Nematoda Life Stage, in situ reporter) PMID:17506990
- plx-2 (Plexin-2): (Nematoda Life Stage, in situ reporter) PMID:15030761
- mab-7 (Protein male abnormal 7): (Nematoda Life Stage, in situ reporter) PMID:17959165
